Organism: Pseudomonas aeruginosa PAO1
Source: Gene Ontology annotations
Aspect: biological process
Evidence codes: IEA electronic annotation

Genes annotated directly (1):
- PA0241 (major facilitator superfamily transporter): involved in, IEA

GO term: hexuronide transmembrane transport
The directed movement of hexuronide across a membrane. Hexuronides are any compound formed by combination of glycosidic linkage of a hydroxy compound (e.g. an alcohol or a saccharide) with the anomeric carbon atom of a hexuronate.
Identifier: GO:0015778
Parent terms: is a carbohydrate transmembrane transport
